Skin toxicity
Homo sapiens, DisGeNET, all sources

UMLS: C1167791
Class: Disease or Syndrome

Score 0.1 to 0.3 (1):
- EGFR (epidermal growth factor receptor)

Score below 0.1, mostly text-mined (61):
- KRAS (KRas proto-oncogene, GTPase)
- BRAF (B-Raf proto-oncogene, serine/threonine kinase)
- EGF (epidermal growth factor)
- TP53 (tumor protein p53)
- XRCC1 (X-ray repair cross complementing 1)
- ABCG2 (ATP binding cassette subfamily G member 2 (JR blood group))
- FCGR2A (Fc gamma receptor IIa)
- ABCB1 (ATP binding cassette subfamily B member 1)
- MAP2K7 (mitogen-activated protein kinase kinase 7)
- IKZF3 (IKAROS family zinc finger 3)
- AREG (amphiregulin)
- ARG1 (arginase 1)
- CCND1 (cyclin D1)
- BRCA1 (BRCA1 DNA repair associated)
- CALCR (calcitonin receptor)
- CALR (calreticulin)
- CDA (cytidine deaminase)
- CLDN4 (claudin 4)
- DCK (deoxycytidine kinase)
- EREG (epiregulin)
- FANCD2 (FA complementation group D2)
- FCGR3A (Fc gamma receptor IIIa)
- GRM5 (glutamate metabotropic receptor 5)
- GSTA1 (glutathione S-transferase alpha 1)
- GSTP1 (glutathione S-transferase pi 1)
- HGF (hepatocyte growth factor)
- HIF1A (hypoxia inducible factor 1 subunit alpha)
- IKBKB (inhibitor of nuclear factor kappa B kinase subunit beta)
- IL1B (interleukin 1 beta)
- IL6 (interleukin 6)
- CXCL8 (C-X-C motif chemokine ligand 8)
- IL10 (interleukin 10)
- JAK2 (Janus kinase 2)
- LIFR (LIF receptor subunit alpha)
- LIG3 (DNA ligase 3)
- MCC (MCC regulator of Wnt signaling pathway)
- MLH1 (mutL homolog 1)
- MTHFR (methylenetetrahydrofolate reductase)
- NOS3 (nitric oxide synthase 3)
- PIK3CA (phosphatidylinositol-4,5-bisphosphate 3-kinase catalytic subunit alpha)
- PIK3CB (phosphatidylinositol-4,5-bisphosphate 3-kinase catalytic subunit beta)
- PIK3CD (phosphatidylinositol-4,5-bisphosphate 3-kinase catalytic subunit delta)
- PIK3CG (phosphatidylinositol-4,5-bisphosphate 3-kinase catalytic subunit gamma)
- PTGS2 (prostaglandin-endoperoxide synthase 2)
- RAD51 (RAD51 recombinase)
- S100A1 (S100 calcium binding protein A1)
- S100B (S100 calcium binding protein B)
- SCD (stearoyl-CoA desaturase)
- SLC6A8 (solute carrier family 6 member 8)
- SOD2 (superoxide dismutase 2)
- TGFB1 (transforming growth factor beta 1)
- XRCC5 (X-ray repair cross complementing 5)
- CLDN2 (claudin 2)
- CLDN1 (claudin 1)
- IKBKE (inhibitor of nuclear factor kappa B kinase subunit epsilon)
- CA14 (carbonic anhydrase 14)
- IL33 (interleukin 33)
- ANTXR2 (ANTXR cell adhesion molecule 2)
- JAZF1 (JAZF zinc finger 1)
- HCAR2 (hydroxycarboxylic acid receptor 2)
- IL31 (interleukin 31)
